dna replication origin binding
Homo sapiens, Harmonizome dataset GO Molecular Function Annotations 2015

Interacting selectively and non-covalently with the DNA replication origin, a unique DNA sequence of a replicon at which DNA replication is initiated and proceeds bidirectionally or unidirectionally. (Gene Ontology, GO_0003688)

Link: http://amigo.geneontology.org/amigo/term/GO:0003688
Set type: molecular function

Genes (7):
- ORC2 (origin recognition complex subunit 2)
- ORC5 (origin recognition complex subunit 5)
- ORC3 (origin recognition complex subunit 3)
- CDC45 (cell division cycle 45)
- MCM2 (minichromosome maintenance complex component 2)
- HSPD1 (heat shock protein family D (Hsp60) member 1)
- ORC4 (origin recognition complex subunit 4)
